Organism: Rattus norvegicus
Source: Gene Ontology annotations
Aspect: molecular function
Evidence codes: IBA biological aspect of ancestor; IEA electronic annotation; ISO sequence orthology; ISS sequence or structural similarity

Genes annotated directly (2):
- Ubiad1 (UbiA prenyltransferase domain containing 1): enables, IEA
- Coq2: enables, IEA; ISS; IBA; ISO

GO term: 4-hydroxybenzoate polyprenyltransferase activity
Catalysis of the reaction: 4-hydroxybenzoate + an all-trans-polyprenyl diphosphate = a 4-hydroxy-3-all-trans-polyprenylbenzoate + diphosphate.
Identifier: GO:0008412
Synonyms: 4-HB polyprenyltransferase activity; para-hydroxybenzoate transferase activity; para-hydroxybenzoate-polyprenyl diphosphate transferase activity; para-hydroxybenzoate:polyprenyltransferase activity; PHB polyprenyl diphosphate transferase activity
Parent terms: is a prenyltransferase activity
